GOBP_NON_PROTEINOGENIC_AMINO_ACID_METABOLIC_PROCESS
Homo sapiens, MSigDB 2026.2.Hs, GO biological process

non-proteinogenic amino acid metabolic process

Exact source: GO:0170041

Members (46):
DPEP1, MMUT, HNF4A, OTC, AHCYL2, ATP2B4, MTRR, AHCYL1, ALDH5A1, GOT2, MPST, APIP, MTHFD1, ASS1, CBS, ALDH18A1, ALDH4A1, SLC25A2, MARS1, CAD, BLMH, SRR, HOGA1, MRI1, PRODH,
GAD1, PRODH2, ADI1, DAO, ENSG00000274276, GNMT, ENOPH1, MTAP, CTH, GAD2, DDO, CPS1, MTHFR, ABAT, UPB1, BPHL, AHCY, P4HB, EGLN2, NOX4, DPYD
